Organism: Danio rerio
Source: Gene Ontology annotations
Aspect: cellular component
Evidence codes: IBA biological aspect of ancestor; IEA electronic annotation; ISS sequence or structural similarity

Genes annotated directly (8):
- prpf6 (PRP6 pre-mRNA processing factor 6 homolog (S. cerevisiae)): part of, IBA
- snrpe (small nuclear ribonucleoprotein polypeptide E): part of, ISS; IBA
- lsm3 (LSM3 homolog, U6 small nuclear RNA and mRNA degradation associated): part of, IBA; IEA
- lsm8 (LSM8 homolog, U6 small nuclear RNA associated): part of, IEA; IBA
- prpf18 (PRP18 pre-mRNA processing factor 18 homolog (yeast)): part of, IBA
- lsm6 (LSM6 homolog, U6 small nuclear RNA and mRNA degradation associated): part of, IBA
- prpf31 (PRP31 pre-mRNA processing factor 31 homolog (yeast)): part of, IEA; ISS
- cfap410 (cilia and flagella associated protein 410): part of, IEA

GO term: U4/U6 x U5 tri-snRNP complex
A ribonucleoprotein complex that is formed by the association of the U4/U6 and U5 snRNPs.
Identifier: GO:0046540
Synonyms: U4/U6.U5 snRNP complex
Parent terms: is a spliceosomal tri-snRNP complex
